lymphocyte proliferation
Mus musculus, miEAA, miRPathDB GO Biological process mature

microRNAs (7):
- mmu-miR-148a-3p
- mmu-miR-148b-3p
- mmu-miR-152-3p
- mmu-miR-1960
- mmu-miR-3078-5p
- mmu-miR-378a-3p
- mmu-miR-509-5p
